SYNJ2BP (Homo sapiens): relations recorded in MSigDB transcription factor motif sets

SYNJ2BP has its expression controlled by AR; EN1; TCF3.